Set: P-type ATPase, transmembrane domain
Species: Homo sapiens
Database: Harmonizome dataset InterPro Predicted Protein Domain Annotations
Link: https://www.ebi.ac.uk/interpro/entry/IPR023298
Set type: protein domain
Association: protein-protein domain associations by sequence similarity to domain signatures
Measurement: association by computational motif search

Genes (16):
ATP2B1, ATP1A3, ATP12A, ATP2C2, ATP2B2, ATP2C1, ATP2B4, ATP2A3, ATP1A1, ATP2B3, ATP4A, ATP1A2, ATP2A1, TMEM94, ATP1A4, ATP2A2
